# cellular response to caloric restriction

Organism: Homo sapiens
Source: Gene Ontology annotations
Aspect: biological process
Evidence codes: IEA electronic annotation; ISS sequence or structural similarity

Any process that results in a change in state or activity of a cell or an organism (in terms of movement, secretion, enzyme production, gene expression, etc.) as a result of a of caloric restriction, insufficient food energy intake.

Genes annotated directly (1):
- SIRT2 (sirtuin 2): involved in, ISS; IEA

Identifier: GO:0061433
Parent terms: is a cellular response to stress; is a response to caloric restriction
